Organism: Xenopus tropicalis
Source: Alliance of Genome Resources disease annotations
Evidence codes: IEA electronic annotation

Associated genes (1):
- c7 (complement C7): implicated via orthology, IEA based on C7 (Hsa)

Disease: complement component 7 deficiency
A complement deficiency that is characterized by recurrent bacterial infections, has material basis in mutation in the C7 gene.
Identifier: DOID:0060300
Synonyms: C7D; C7 deficiency; C7-RELATED CONDITION; C7-RELATED DISORDERS
Parent terms: is a complement deficiency
